# stx2

Organism: Homo sapiens
Source: Harmonizome dataset GeneRIF Biological Term Annotations
Set type: biological term
Association: gene-biological term associations from literature-supported statements describing functions of genes
Measurement: association by literature curation

syntaxin 2. The product of this gene belongs to the syntaxin/epimorphin family of proteins. The syntaxins are a large protein family implicated in the targeting and fusion of intracellular transport vesicles. The product of this gene regulates epithelial-mesenchymal interactions and epithelial cell morphogenesis and activation. Alternatively spliced transcript variants encoding different isoforms have been identified. [provided by RefSeq, Jul 2008] (NCBI Entrez Gene Database, 2054)

Genes (6):
- A4GALT (alpha 1,4-galactosyltransferase (P1PK blood group))
- MAPK14 (mitogen-activated protein kinase 14)
- PLAT (plasminogen activator, tissue type)
- STX2 (syntaxin 2)
- STXBP5 (syntaxin binding protein 5)
- TLR4 (toll like receptor 4)
